Gene set: brms1
Organism: Homo sapiens
Source: Harmonizome dataset GeneRIF Biological Term Annotations
Set type: biological term
Association: gene-biological term associations from literature-supported statements describing functions of genes
Measurement: association by literature curation
breast cancer metastasis suppressor 1. This gene reduces the metastatic potential, but not the tumorogenicity, of human breast cancer and melanoma cell lines. The protein encoded by this gene localizes primarily to the nucleus and is a component of the mSin3a family of histone deacetylase complexes (HDAC). The protein contains two coiled-coil motifs and several imperfect leucine zipper motifs. Alternative splicing results in two transcript variants encoding different isoforms. [provided by RefSeq, Jul 2008] (NCBI Entrez Gene Database, 25855)

Genes (12):
ING4, CRYAB, ARID4A, CUL3, SPOP, TWIST1, EP300, NFKB1, BRMS1, SATB1, SPP1, ANXA1
